Organism: Mus musculus
Source: singleCellBase
Tissue: Striatal

Markers, PMID 32681824 (1):
- Gfap (glial fibrillary acidic protein)

Cell type: Astrocytes, Striatal
Papers: Cell Type-Specific Transcriptomics Reveals that Mutant Huntingtin Leads to Mitochondrial RNA Release and Neuronal Innate Immune Activation
